Organism: Homo sapiens
Source: Harmonizome dataset HMDB Metabolites of Enzymes
Set type: metabolite
Association: protein-metabolite associations by manual literature curation
Measurement: association by literature curation

Genes (34):
- APOE (apolipoprotein E)
- DGAT2 (diacylglycerol O-acyltransferase 2)
- APOA1 (apolipoprotein A1)
- PNLIP (pancreatic lipase)
- CPT2 (carnitine palmitoyltransferase 2)
- CPT1B (carnitine palmitoyltransferase 1B)
- CD36 (CD36 molecule (CD36 blood group))
- SLC27A1 (solute carrier family 27 member 1)
- MOGAT3 (monoacylglycerol O-acyltransferase 3)
- PNLIPRP1 (pancreatic lipase related protein 1)
- PNPLA3 (patatin like domain 3, 1-acylglycerol-3-phosphate O-acyltransferase)
- MOGAT1 (monoacylglycerol O-acyltransferase 1)
- CES1 (carboxylesterase 1)
- MGLL (monoglyceride lipase)
- MOGAT2 (monoacylglycerol O-acyltransferase 2)
- LPL (lipoprotein lipase)
- CPT1A (carnitine palmitoyltransferase 1A)
- APOC3 (apolipoprotein C3)
- APOA5 (apolipoprotein A5)
- CEL (carboxyl ester lipase)
- PNLIPRP2 (pancreatic lipase related protein 2 (gene/pseudogene))
- DGAT1 (diacylglycerol O-acyltransferase 1)
- LIPE (lipase E, hormone sensitive type)
- P4HB (prolyl 4-hydroxylase subunit beta)
- APOA4 (apolipoprotein A4)
- LIPC (lipase C, hepatic type)
- MTTP (microsomal triglyceride transfer protein)
- APOB (apolipoprotein B)
- LIPA (lipase A, lysosomal acid type)
- CETP (cholesteryl ester transfer protein)
- LIPF (lipase F, gastric type)
- PLB1 (phospholipase B1)
- LIPG (lipase G, endothelial type)
- PNPLA4 (patatin like domain 4, phospholipase and triacylglycerol lipase)

Set: TG(22:4(7Z,10Z,13Z,16Z)/22:1(13Z)/20:5(5Z,8Z,11Z,14Z,17Z))
Link: http://www.hmdb.ca/metabolites/HMDB54762
